# protein expression reduced WBPhenotype:0000120

Organism: Caenorhabditis elegans
Source: WormEnrichr library Phenotypes WormBase 2018
Set type: genes associated with a phenotype

Genes (255):
21ur-11223, 21ur-13624, 21ur-14235, 21ur-14359, abi-1, abl-1, act-1, act-2, act-3, adm-2, age-1, air-1, air-2, akt-1, aldo-1, apa-2, apr-1, arf-1, arrd-15, arx-1, arx-4, atfs-1, atn-1, bir-1, bre-1,
C04G6.4, C47B2.2, capg-1, car-1, cav-1, ced-10, ced-5, ced-9, chs-1, clk-2, clp-1, clpp-1, cnt-1, crn-1, crt-1, csn-5, cutc-1, cyb-2.1, cyb-2.2, cye-1, cysl-1, D1007.4, D2063.1, daf-16, daf-18,
daf-2, dat-1, deb-1, dep-1, dpy-27, drp-1, dyn-1, eef-1A.1, eef-1A.2, eef-1B.1, eef-1G, eef-2, egc-3, ehs-1, eif-1, eif-1.A, eif-2Bdelta, elt-2, emb-27, emc-6, epi-1, erm-1, eva-1, F22B5.10, F22F7.7,
F25H2.12, F25H2.4, F26A3.4, F31F4.1, F42H10.3, famh-136, fem-2, fhod-1, fln-2, fnta-1, ftt-2, fzo-1, gei-15, gex-2, gex-3, git-1, gldi-9, glp-1, glp-4, gna-2, gos-28, gpb-2, gsk-3, gtl-2, gyg-1,
har-1, hbl-1, hcp-6, hgo-1, him-4, hip-1, hop-1, hsp-6, icd-1, ifa-1, ifg-1, ina-1, inpp-1, inso-1, kin-1, kin-21, kin-32, klc-1, klc-2, kle-2, let-363, let-502, let-60, let-92, lev-11,
lin-17, lin-54, lmn-1, lpin-1, lrp-1, ltah-1.2, ltd-1, M79.2, mans-1, mars-1, mdt-15, mdt-22, mel-28, mig-1, mix-1, mlp-1, mpk-1, nap-1, nck-1, ndrr-1, nfm-1, nhx-2, npp-20, npr-1, nssp-4,
oga-1, ogt-1, paa-1, pab-1, pak-1, par-3, par-5, pars-2, pat-2, pat-3, pat-4, pat-6, pbs-2, pck-1, pdk-1, pept-1, pes-9, pfd-2, pfn-1, phb-1, phb-2, pigb-1, pkc-3, pkn-1, plc-3,
plp-1, pop-1, ppk-1, ptp-1, ptp-3, pxl-1, R13H8.3, R13H8.5, rack-1, rars-1, rec-8, rho-1, rict-1, rme-2, rml-1, rnr-1, rnr-2, rsbp-1, sdn-1, set-16, set-18, sex-1, sft-4, sgk-1, shc-1,
sip-1, skn-1, smg-8, snr-6, snx-1, sorb-1, spd-2, spr-2, spv-1, sqrd-1, ssl-1, stam-1, sur-6, sut-1, syd-2, T08B2.11, T12D8.9, T25B9.5, tac-1, taf-5, tba-4, tbx-9, tln-1, tmie-1, tns-1,
tsp-8, ttll-12, ufc-1, ufd-1, unc-103, unc-112, unc-116, unc-16, unc-52, unc-62, unc-73, unc-97, vab-10, vav-1, vha-9, vps-35, W03F9.1, wip-1, wsp-1, wve-1, Y19D2B.1, Y1A5A.1, Y43F8B.2, Y43F8B.3, Y57G11C.3,
Y69E1A.3, zig-12, ZK637.14, zyg-9, zyx-1
